Phenotype: Bulimia
Species: Homo sapiens
Database: Human Phenotype Ontology gene annotations
Description: A form of anomalous eating behavior characterized by binge eating is followed by self-induced vomiting or other compensatory behavior intended to prevent weight gain (purging, fasting or exercising or a combination of these).
Identifier: HP:0100739
Synonyms: Binge and purge
Parent terms: is a Abnormal eating behavior

Genes with this phenotype in their diseases (6):
- OCA2 (OCA2 melanosomal transmembrane protein): Prader-Willi syndrome due to paternal deletion of 15q11q13 type 2 (ORPHA:177904, occasional); Prader-Willi syndrome due to paternal deletion of 15q11q13 type 1 (ORPHA:177901, frequent); Prader-Willi syndrome due to maternal uniparental disomy of chromosome 15 (ORPHA:98754, occasional)
- PDSS1 (decaprenyl diphosphate synthase subunit 1): deafness-encephaloneuropathy-obesity-valvulopathy syndrome (OMIM:614651, 1/2)
- MAGEL2 (MAGE family member L2): Prader-Willi syndrome due to paternal deletion of 15q11q13 type 2 (ORPHA:177904, occasional); Prader-Willi syndrome due to paternal deletion of 15q11q13 type 1 (ORPHA:177901, frequent); Prader-Willi syndrome due to maternal uniparental disomy of chromosome 15 (ORPHA:98754, occasional)
- NDN (necdin, MAGE family member): Prader-Willi syndrome due to paternal deletion of 15q11q13 type 2 (ORPHA:177904, occasional); Prader-Willi syndrome due to paternal deletion of 15q11q13 type 1 (ORPHA:177901, frequent); Prader-Willi syndrome due to maternal uniparental disomy of chromosome 15 (ORPHA:98754, occasional)
- SNRPN (small nuclear ribonucleoprotein polypeptide N): Prader-Willi syndrome due to paternal deletion of 15q11q13 type 2 (ORPHA:177904, occasional); Prader-Willi syndrome due to paternal deletion of 15q11q13 type 1 (ORPHA:177901, frequent); Prader-Willi syndrome due to maternal uniparental disomy of chromosome 15 (ORPHA:98754, occasional)
- NEXMIF (neurite extension and migration factor): X-linked intellectual disability, Cantagrel type (OMIM:300912, 1/7)
